Organism: Xenopus laevis
Source: Alliance of Genome Resources disease annotations
Evidence codes: IEA electronic annotation

Associated genes (2):
- park7.L: implicated via orthology, IEA based on PARK7 (Hsa)
- park7.S: implicated via orthology, IEA based on PARK7 (Hsa)

Disease: Parkinson's disease 7
An early-onset Parkinson's disease that has material basis in homozygous or compound heterozygous mutation in the PARK7 gene on chromosome 1p36.
Identifier: DOID:0060370
Synonyms: autosomal recessive early-onset Parkinson's disease 7; autosomal recessive early-onset Parkinson disease 7; PARK7; PARK7-RELATED DISORDERS; Parkinson disease 7
Parent terms: is a autosomal recessive disease; is a early-onset Parkinson's disease
